# Behcet Syndrome

Organism: Homo sapiens
Source: miEAA, MNDR precursor

microRNAs (12):
hsa-mir-664a hsa-mir-371a hsa-mir-509-1 hsa-mir-1184-1 hsa-mir-203a hsa-mir-124-3 hsa-mir-1972-1 hsa-mir-151a hsa-mir-451a hsa-mir-486-1 hsa-mir-124-2 hsa-mir-663a
